Set: Parainfluenza virus 5 phosphoprotein (gene: V/P)
Species: Homo sapiens
Database: Enrichr library Virus-Host PPI P-HIPSTer 2020
Set type: human proteins that interact, or are predicted to interact, with a virus or viral protein
Resource: http://phipster.org/

Genes (67):
- FN1 (fibronectin 1)
- STIP1 (stress induced phosphoprotein 1)
- ERBB2 (erb-b2 receptor tyrosine kinase 2)
- CALM1 (calmodulin 1)
- ABL1 (ABL proto-oncogene 1, non-receptor tyrosine kinase)
- DIAPH1 (diaphanous related formin 1)
- CHERP (calcium homeostasis endoplasmic reticulum protein)
- PKM (pyruvate kinase M1/2)
- EZR (ezrin)
- STAT5A (signal transducer and activator of transcription 5A)
- PLS3 (plastin 3)
- H2BC21 (H2B clustered histone 21)
- UBD (ubiquitin like modifier D)
- YWHAB (tyrosine 3-monooxygenase/tryptophan 5-monooxygenase activation protein beta)
- TLN1 (talin 1)
- PIK3R3 (phosphoinositide-3-kinase regulatory subunit 3)
- HSPA8 (heat shock protein family A (Hsp70) member 8)
- HSPA5 (heat shock protein family A (Hsp70) member 5)
- CDC23 (cell division cycle 23)
- YWHAG (tyrosine 3-monooxygenase/tryptophan 5-monooxygenase activation protein gamma)
- SUMO1 (small ubiquitin like modifier 1)
- ANXA6 (annexin A6)
- H2AC7 (H2A clustered histone 7)
- SUMO2 (small ubiquitin like modifier 2)
- YWHAQ (tyrosine 3-monooxygenase/tryptophan 5-monooxygenase activation protein theta)
- UBC (ubiquitin C)
- MSN (moesin)
- MACF1 (microtubule actin crosslinking factor 1)
- YWHAH (tyrosine 3-monooxygenase/tryptophan 5-monooxygenase activation protein eta)
- YWHAE (tyrosine 3-monooxygenase/tryptophan 5-monooxygenase activation protein epsilon)
- YWHAZ (tyrosine 3-monooxygenase/tryptophan 5-monooxygenase activation protein zeta)
- FGB (fibrinogen beta chain)
- APLP1 (amyloid beta precursor like protein 1)
- KALRN (kalirin RhoGEF kinase)
- ESR1 (estrogen receptor 1)
- STAT3 (signal transducer and activator of transcription 3)
- CD8A (CD8 subunit alpha)
- VARS1 (valyl-tRNA synthetase 1)
- PRPF6 (pre-mRNA processing factor 6)
- DDB1 (damage specific DNA binding protein 1)
- MTSS2 (MTSS I-BAR domain containing 2)
- RAD23B (RAD23 nucleotide excision repair protein B)
- BAG3 (BAG cochaperone 3)
- MACROH2A1 (macroH2A.1 histone)
- DST (dystonin)
- GRB2 (growth factor receptor bound protein 2)
- H2AC4 (H2A clustered histone 4)
- SRPK2 (SRSF protein kinase 2)
- H2AC11 (H2A clustered histone 11)
- H4C1 (H4 clustered histone 1)
- ALB (albumin)
- SRC (SRC proto-oncogene, non-receptor tyrosine kinase)
- SPTA1 (spectrin alpha, erythrocytic 1)
- APP (amyloid beta precursor protein)
- CLTC (clathrin heavy chain)
- CTNNB1 (catenin beta 1)
- FASLG (Fas ligand)
- EP300 (EP300 lysine acetyltransferase)
- VCAM1 (vascular cell adhesion molecule 1)
- H2AX (H2A.X variant histone)
- PXN (paxillin)
- STAT1 (signal transducer and activator of transcription 1)
- ATM (ATM serine/threonine kinase)
- PSME3 (proteasome activator subunit 3)
- SGTA (small glutamine rich tetratricopeptide repeat co-chaperone alpha)
- SFN (stratifin)
- PFAS (phosphoribosylformylglycinamidine synthase)
